# CENP-A containing nucleosome

Organism: Gallus gallus
Source: Gene Ontology annotations
Aspect: cellular component
Evidence codes: IEA electronic annotation

A form of nucleosome located only at the centromere, in which the histone H3 is replaced by the variant form CENP-A (sometimes known as CenH3).

Genes annotated directly (1):
- CENPA (centromere protein A): part of, IEA

Identifier: GO:0043505
Synonyms: CenH3 containing nucleosome; CENP-S-T-W-X; CNP-T-W-S-X complex
Parent terms: is a nucleosome; part of CENP-A containing chromatin
